PMC9792197-aging-14-204418-s004.xlsx-Diff Data Down-Annotation
Homo sapiens, Enrichr library Rummagene signatures

Study: PMC9792197
Set type: gene sets mined from supplementary tables of open-access papers
Resource: https://rummagene.com/

Labelled down (235):
ABHD2, ABHD5, ACBD5, ACSM3, ADCY7, ADD3, ADSS2, AIMP1, AK4, AK4P3, AKR1B10, AKR1B15, ALDH1A1, AMACR, ANLN, AP1M2, ARHGAP28, ARID4A, ARRDC3, ARTN, ASB9, ATP8A1, C1D, C1QTNF3, CA2,
CAV2, CCDC183, CCDC85B, CCNG1, CDH6, CDKN1C, CEP68, CERS6, CFI, CGNL1, CHPT1, CHST9, CMBL, CNKSR3, CNOT6, COPB2, COQ5, CRLS1, CTDSPL, CTDSPL2, CYB5R4, DAP, DENND6A, DHRS3, DPY30,
DUT, EGLN3, EGR1, EID1, ELF3, ELFN2, ELMOD2, ENAH, ENO1, ERLIN2, FAM13A, FAT4, FAXC, FBXO21, FGFR2, FHDC1, FILIP1L, FRMD4B, G3BP2, GAB1, GAL3ST1, GLCCI1, GLRX5, GNG12, GPD2,
GPHN, GPR107, GPRC5A, GSE1, GUCY1B1, HAVCR1, HIPK2, HNRNPA3, HOGA1, HOOK3, HOXA13, HSD17B4, HSPA9, ID1, IGFBP3, ILF3, IMPA2, ITGB6, ITIH5, JTB, KCNJ16, KITLG, KLHL14, KLHL7, KMO,
LCLAT1, LIN7C, LITAF, LRCH2, LRRC8B, LSM5, MAP3K1, MAP3K20, MAP3K7CL, MAP7D2, MAP9, MAVS, MCU, ME1, MGARP, MMP7, MTPN, MTRR, MXI1, NDFIP1, NEFL, NFYA, NIM1K, NIPSNAP2, NR2F6,
NREP, NRP2, NUCKS1, OLFML2A, PAPLN, PCMTD1, PCSK5, PDCL, PDZK1, PDZK1P1, PELI1, PER3, PEX13, PHB2, PHLDB2, PIGV, PISD, PKDCC, PLAC8, PLCB4, PLK2, PM20D2, PNISR, POLR1H, PPIA,
PPP1R9A, PPP2R1B, PRDX3, PRKAA1, PRKAR2B, PROCR, PRPS2, PTCH1, PTGER2, PTGIS, PTGR2, PTPN13, QSER1, RAB11FIP1, RAVER2, RBM43, RCOR1, RDH10, RHOB, RHOBTB1, RTL8A, RTL8B, RTL8C, RUFY3, S1PR1,
SAMD11, SARAF, SCLY, SELENOF, SEMA5B, SEMA6A, SEMA6D, SFRP4, SFXN1, SGK2, SKA1, SLC25A40, SLC2A12, SLC35F6, SLC44A2, SLC6A6, SLCO4C1, SNAP25, SOAT1, SPRING1, SRI, SSR1, STARD7, STAT1, STEEP1,
STMP1, SUCLA2, SWAP70, TAB2, TAF9B, TBL1X, TBL1Y, TERF1, THRB, TMEM11, TMEM192, TMEM37, TMEM64, TMEM65, TMTC4, TNFRSF19, TOMM5, TPD52, TSLIG1, TSPAN12, TSPAN2, TWF1, UBE2N, UBE2NL, UBE2W,
UCP2, UNG, VAV3, VEZF1, VWA5A, WSB1, XPR1, ZNF362, ZNF365, ZNF395
